Wild-type transthyretin-related Amyloidosis
Homo sapiens, DISEASES (Jensen lab), knowledge channel; confidence from 1 to 5

Identifier: AmyCo:30

Genes annotated directly (1):
- TTR (transthyretin): confidence 4, AmyCo
